Gene set: 152 Down Genes from GEN3VA Mouse Lung; Accession: GSE19137 Platform: GPL1261 Entry 6
Species: Mus musculus
Database: Enrichr library COVID-19 Related Gene Sets 2021
Study: GSE19137
Set type: gene sets from coronavirus studies: infection signatures, host interactors and screen hits
Resource: https://maayanlab.cloud/covid19/

Genes (148):
Lrat Dstn Vps26a Fbxo16 Ppia Rnase4 Msantd4 Rpl13a Scgb3a2 Slc25a3 Rabl2 ZNF780A Tjp1 Mgst1 Slc34a2 Ssr3 Dpt Cat Paics Klf9 Eef1b2 Aldh1a1 Pcolce2 Npm1 Ogn
Gpam Nr1d2 Dbp Mbnl1 Ddx3x Ptgr1 Hipk3 Tmem260 Phldb2 Tmt1a Serpinb6a Uqcrc2 Mylip Myh1 Pon1 Rpl10 Cnbp Il17a Nap1l1 Col3a1 Rpl5 ADH1C Eif3e Scgb3a1 Pkd2
Sh3bgrl Bgn Ptprb Specc1l Ces1g Pls3 Scp2 Inmt Rbm3 Chia1 Mylk Edar Bpifa1 Fndc3b Ppp1cb Ddr2 RPS4Y1 Fmo2 Rpl22 Nrep Vegfa Fabp4 Naca Anxa1 Rps11
Ccni Rpl10a Ca3 Rpl21 Cckar Lgals1 Eeig2 Bmp4 Sftpd Rgs2 Mamdc2 Prdx1 Tnnc2 Rps7 Fhl1 Hlf Rps5 Limch1 Cyb5a Atp1b1 Rps24 Myh10 Wfdc2 Rpl3 Dcn
Dynlt3 Smim15 Itga8 Rpl7a Trp53inp1 Capza2 Kcna7 Cox7a2l Tns3 Nfib Cbx3 Lyz1 Pde5a Dek Rpl4 Rpl23 Csde1 Gsta3 Pcnp Rps12 Hsd11b1 Fstl1 Rpl15 Dynlrb2 Rbms1
Hp Rpl26 Rpl7 Tcf4 Rps17 CYP2F1 Hc Rps26 Bnip3 Rps14 Dram1 Rpl11 Scgb1a1 Bnip3l Eid1 Rps15 Hadh Fmo1 Pabpc1 Rab9 Lrrc58 Enpep Nupr1
